Organism: Gallus gallus
Source: Gene Ontology annotations
Aspect: biological process
Evidence codes: IBA biological aspect of ancestor

Genes annotated directly (1):
- GOSR1 (golgi SNAP receptor complex member 1): involved in, IBA

GO term: inter-Golgi cisterna vesicle-mediated transport
The directed movement of substances from one Golgi cisterna to another, mediated by small transport vesicles.
Identifier: GO:0048219
Synonyms: inter-Golgi cisterna transport
Parent terms: is a intra-Golgi vesicle-mediated transport
